Compounds and their targets, DrugCentral
Organism: Cryptococcus neoformans var. neoformans serotype D (strain B-3501A)

flucytosine: Thymidylate synthase (TMP1; inhibitor; mechanism of action; enzyme)
